# Adipose subcutaneous - T-cells (cell type enriched in tissue)

Organism: Homo sapiens
Source: Human Protein Atlas

Genes (165):
ACAP1, ACSL6, ADGRG5, ANO9, ARAP2, BCL11B, BICDL1, C11orf21, CAMK4, CARD11, CARMIL2, CCL4, CCL5, CCR4, CCR6, CD2, CD226, CD244, CD247, CD27, CD3D, CD3E, CD3G, CD40LG, CD48,
CD5, CD6, CD69, CD7, CD8A, CD8B, CD96, CERKL, CLEC2D, CRTAM, CST7, CTLA4, CTSW, CXCL9, CXCR3, CXCR4, DEF6, DTHD1, DUSP2, EOMES, FASLG, FCRL3, GBP5, GFI1, GNLY,
GPR174, GZMA, GZMB, GZMH, GZMK, GZMM, HEATR9, HLA-DMB, HSH2D, ICAM3, ICOS, IDO1, IFNG, IKZF3, IL21R, IL2RB, IL2RG, IL7R, INPP5D, ITGAD, ITGAL, ITGB7, ITK, JAML, KCNA3,
KLRB1, KLRC1, KLRC3, KLRC4, KLRF1, KLRK1, LCK, LIMD2, MAP4K1, MCOLN2, MYO1G, NCR3, NKG7, NLRC3, NUP210, P2RY10, PARP8, PATL2, PDCD1, PLAC8, PLCH2, PLCXD2, PRF1, PRKCQ, PTPN7,
RAB11FIP4, RASAL3, RASGRP1, RUNX3, S1PR5, SAMD3, SCML4, SH2D1A, SH2D2A, SIDT1, SIRPG, SKAP1, SLA2, SLAMF1, SLAMF6, SLAMF7, SLFN12L, SP140, SYTL1, TAGAP, TBC1D10C, TBX21, TCF7, TENT5C, THEMIS,
TIGIT, TMC8, TNFRSF9, TRAF3IP3, TRAT1, TRAV12-1, TRAV12-2, TRAV13-1, TRAV17, TRAV21, TRAV8-2, TRAV8-3, TRAV8-6, TRBC1, TRBC2, TRBV19, TRBV2, TRBV20-1, TRBV27, TRBV29-1, TRBV3-1, TRBV5-1, TRBV5-4, TRBV6-5, TRBV7-2,
TRBV7-9, TRBV9, TRGC1, TRGC2, TSPAN32, TTC16, TTC24, UBASH3A, XCL1, XCL2, ZAP70, ZBP1, ZNF683, ZNF80, ZNF831
